Organism: Homo sapiens
Source: ChEA3 tissue library, ovary
Content: genes co-expressed with the factor in samples of this tissue

Co-expressed genes (300):
ZSCAN21, SRPK2, ANKIB1, POT1, MTERF1, CASD1, KRIT1, CLDN12, SLC25A13, IMPACT, TES, ORC5, CNST, TOPORS, BBS12, MTPN, TRUB1, UEVLD, AIDA, DLD, MKLN1, ZNF655, CFAP97, ZNF680, WDR89,
PANK3, SLC30A9, TMED10, TNPO3, SLC35A5, TRMT1L, SHOC2, HS2ST1, SOCS5, PAIP1, ZFR, CUL1, FAM20B, ADAM17, TTC3, TMEM260, DCLRE1A, LMBR1, PUM2, SIKE1, ADAM10, NFE2L2, SEPTIN2, ZNF451, MORC3,
RAB8B, SDE2, PPP1R15B, PCGF5, NCKAP1, BKGD, RP11-266L9.6, RAB18, GINM1, PWWP2A, FAM199X, OSBPL9, LRRC8B, DNAJA2, PRKRA, TMEM248, RAB11FIP2, MORF4L2, IREB2, RBBP9, VEZT, RBM27, BNIP3L, DCTN4, SGCE,
GABPA, SF3B1, DNAJC10, PMPCB, ARPC1A, ATG5, AFTPH, RIMOC1, PRKAR1A, TMED5, HSD17B12, SERINC3, RAB6A, RABL3, RAD17, KRCC1, CAPZA2, CGGBP1, MAP3K7, TBC1D15, SOCS6, ARL5B, AMMECR1, MDH1, SEMA3A,
ZBED8L, ASNSD1, C5orf15, XRN2, SERINC1, GGPS1, FBXL4, STAMBP, FOXN2, SRGAP2C, FHIP2A, B3GNT2, AP3M1, GNS, SLC71A1, AP5M1, PHF10, MARCHF7, ARL5A, MSANTD4, RP11-266L9.3, STT3B, PIK3C3, ARL14EP, TM9SF4,
MEX3C, FKTN, SP3, PKP2, CSNK2A1, HMG20A, ADD3, CALU, ATP6V1A, ME2, NSUN7, GTF2I, GXYLT1, TMEM170B, FBXO28, LYSMD3, BTF3L4, CREG1, SCAMP1, ZSCAN26, PRPF40A, ZFYVE16, MBNL2, RLF, POLR2B,
SMARCAD1, TMEM87A, XRCC5, HLTF, CMTR2, DSTN, PREPL, HNRNPLL, GATAD1, NAPG, IARS2, CANX, GOLGA5, GNA13, AFF4, STAM2, NHLRC2, NEK7, EXOC1, NAA30, GTF2A1, CTD-2666L21.1, NRAS, SYT11, SPAST,
SSX2IP, AGL, MXRA7, ZNF25, GORAB, FASTKD2, THNSL1, PPHLN1, ZNF189, ZMYND11, SUV39H2, RP11-777F6.3, MOB4, IKZF5, AGFG1, LZIC, ID4, MIER1, NCOA4, PAK2, TWSG1, TM9SF3, TRMT5, LCA5, PPP2R5C,
GNPDA1, AMD1, UBE2D3, ZNF800, LDAH, MIOS, GALNT7, LEPROT, MTNAP1, AVL9, G2E3, ELOA, ARL6IP1, CNOT7, CD46, NUCKS1, MOSPD2, TMED2, OCRL, ANO6, ATP2B1, MACIR, GNPAT, PPP2R5A, PPIP5K2,
GTF2IP23, DHX40, SLC25A40, PPP3R1, VKORC1L1, LRPPRC, RP11-163O19.8, WASL, PPP1R9A, SOCS4, DDX6, RP11-488L18.6, CTNNB1, SLC25A36, YWHAB, YME1L1, LMAN1, RINT1, PPM1A, CLTC, VCF1, PLEKHA8P1, SLC30A6, ZNF543, SPIN1,
EXOC5, ESYT2, USP30, LAMP2, TMEM181, RAB22A, CEP20, HBP1, MTMR2, CREB1, ACSL4, RPS6KA3, TCEA1P4, ZNF664, EIF4G2, SPTY2D1, MOSMO, SRP9, UFSP2, ELK1, MINDY2, MAP10, SLC47A1P1, ZNF878, ZNF322,
ZNF24, SLC37A3, PRDX6, SH3GLB1, UBTD2, PTBP3, RP11-420K14.2, GNAQ, ZNF146, NUP43, INTS7, HMGN4, TTC27, SLC38A2, MPZL1, ATP5F1A, NENFP1, SEPTIN7, NAMPT, PRDX3, MTMR9, TSN, TCAF1, ZFAND5, CUL2

Transcription factor: ZKSCAN5 (zinc finger with KRAB and SCAN domains 5)
